# 2-naphthol

Organism: Homo sapiens
Source: Harmonizome dataset CTD Gene-Chemical Interactions
Set type: chemical
Association: gene-chemical associations by manual literature curation
Measurement: association by literature curation

A naphthol carrying a hydroxy group at position 2. (Chemical Entities of Biological Interest Ontology, CHEBI_10432)

Genes (11):
SULT4A1, AR, CYP2B6, CYP2E1, CES1, ABCC1, CYP1A2, UGT2B15, THRB, CYP1A1, CYP3A4

Link: http://ctdbase.org/detail.go?type=chem&acc=C028405
